NONHSAG026281
Homo sapiens, miEAA, NPInter mature

microRNAs (9):
hsa-miR-200a-5p hsa-miR-141-3p hsa-miR-494-3p hsa-miR-140-3p hsa-miR-136-3p hsa-miR-103a-2-5p hsa-miR-205-5p hsa-miR-409-5p hsa-miR-135b-5p
